Organism: Mus musculus
Source: Mouse Genome Informatics, Mammalian Phenotype annotations of single-gene genotypes

Genes whose perturbation gives this phenotype (3):
- Adam12 (ADAM metallopeptidase domain 12): Adam12<tm1Asf>/Adam12<tm1Asf> PMID:12482960
- Myof (myoferlin): Myof<tm1Mcn>/Myof<tm1Mcn> PMID:16280346
- Myog (myogenin): Myog<tm1Whk>/Myog<tm1Whk> PMID:8393145

Phenotype: decreased skeletal muscle fiber density
decrease in the number of skeletal muscle fibers in a given cross-sectional area of a skeletal muscle
Identifier: MP:0009408
Synonyms: decreased skeletal muscle fibre density; reduced skeletal muscle fiber density; reduced skeletal muscle fibre density
Parent terms: is a abnormal skeletal muscle morphology
